Organism: Rattus norvegicus
Source: Gene Ontology annotations
Aspect: molecular function
Evidence codes: IBA biological aspect of ancestor; ISO sequence orthology

Genes annotated directly (2):
- Ifnb1 (interferon beta 1): enables, IBA; ISO
- Ifnk (interferon kappa): enables, IBA; ISO

Genes annotated directly: enables, IBA (7):
Ifna1, Ifna4, Ifna4l1, Ifna5, Ifne, LOC120103158, LOC120103159

GO term: type I interferon receptor binding
Binding to an interferon-type I receptor, a heterodimeric complex composed of an alpha subunit (IFNAR1) and a beta subunit (IFNAR2).
Identifier: GO:0005132
Synonyms: interferon-alpha/beta receptor binding
Parent terms: is a cytokine receptor binding; is a protein-containing complex binding
